PMC3241725__F2
Homo sapiens, Harmonizome dataset PFOCR Pathway Figure Associations 2023

Bacterial manipulation of mitochondrial cell death pathways (Pathway Figure Optical Character Recognition, )

Study: PMC3241725
Link: https://pfocr.wikipathways.org/figures/PMC3241725__F2.html
Set type: pathway

Genes (10):
- BAD (BCL2 associated agonist of cell death)
- BAX (BCL2 associated X, apoptosis regulator)
- BCL2 (BCL2 apoptosis regulator)
- BNIP3 (BCL2 interacting protein 3)
- CASP3 (caspase 3)
- CASP9 (caspase 9)
- CRK (CRK proto-oncogene, adaptor protein)
- EGFR (epidermal growth factor receptor)
- GRB2 (growth factor receptor bound protein 2)
- SDHA (succinate dehydrogenase complex flavoprotein subunit A)
